Gene set: MYC_K562_hg19_7
Species: Homo sapiens
Database: Harmonizome dataset ENCODE Transcription Factor Binding Site Profiles
Set type: transcription factor binding site profile
Association: gene-transcription factor binding site profile associations by binding of transcription factor near transcription start site of gene in cell line
Measurement: transcription factor DNA-binding by ChIP-seq

Genes (1689):
TMEM183A, SLC43A3, SLC39A1, THOC5, TCP1, MAP2K7, ACO2, PLD6, NOP58, PSMG1, HSPD1, SLC6A9, POLR3B, TIMM44, RPP40, SNORD75, FAF1, MECR, DARS1, OSGIN1, SUV39H2, SPG11, EIF2B3, GTF3C4, EPM2AIP1,
MYNN, CCT4, PLSCR1, RPS11, PDCD11, CYCS, HMGA1, RPS10, RANGAP1, HBQ1, ICAM5, MVK, TSNAX, CCT6A, MIR3912, CBX3, DAZAP1, ILF2, RPS12, MIR3917, CALM2, NKIRAS1, CAMLG, UTP4, PNPO,
SEH1L, C10orf71, MORF4L2, BRIX1, LIPC, CMSS1, TUBA1B, SNRNP200, TFAP4, PTPN2, PGP, DDB1, TRIP6, RPS28, HSPBAP1, DCAF4, FAM162A, PYCR3, DNAAF5, RNMT, SLC7A5P2, GTF2A1, TSGA10, PCCB, C15orf40,
PREPL, NUP205, UBA6, HNRNPH3, PFDN2, TXNDC12, MRPL17, ABCF2, SLC25A32, SMG7, THOC1, FXN, BAGE5, FBXW8, TAF12, DDX39B, TCOF1, MTHFD1L, DPAGT1, NTRK1, LOC644961, LOC652276, MYO19, CHCHD4, RPL31,
MGME1, SYNGAP1, GALNT7, CEBPB, PHB2, SNRPA1, CCT5, PAFAH2, MRPL15, POLR3D, GLRX5, ZNF263, NCOA7, CCNL2, EPB41L4A-AS1, PPIA, SNORA70, EP400P1, ECHDC1, TMEM116, BRK1, HEMK2, ADIRF, RCCD1, RPL7L1,
GABPB2, PSMC4, CD63, COG4, MRPL12, ASIC4, RAD23A, PPP2R3C, DNAJA3, PUM1, TMEM131L, GTPBP4, PLEKHJ1, RPL19, NRAS, RAD17, DDX59, PUSL1, DDX18, DIDO1, MIMS1, GTF3C6, UCK2, GNB1L, BUD23,
MCM4, NIT1, RPL10, MTHFD2, PDE12, RPL35A, ARMC10, POLR1A, DDX10, HSPE1-MOB4, RPS15, ZNF837, MRRF, ABCA3, HSPA9, RO60, LCORL, CAMKMT, ARF4, CCDC12, MEMO1, PAAF1, OSGEP, RPL18A, RHBDD1,
NUS1, TM4SF19-DYNLT2B, HNRNPA1, PMM2, RAD23B, HDDC2, PRAME, DUSP28, NUP88, ANAPC7, ZDHHC3, LDHB, LYRM4, TLCD1, DGCR8, LINC01011, REXO2, GNPDA1, RPA2, RCL1, CTPS1, POLR3E, NADK2, RPP25, LINC00471,
NABP1, ATG5, OXNAD1, RPL37A, TMEM167B, CILP, HCG18, MED28, SNORD105, DPH6, ACAP3, TOP1, MIR3684, NSUN2, MACROD1, CCDC107, GPATCH4, TOMM5, BKGD, SND1, DDX39A, TMEM87A, NFE2L2, NCBP1, UBAP2L,
RALGDS, NR6A1, SLC7A11, RPL18, NAGLU, NUDCD2, HSF2BP, ATIC, DIS3, C9orf43, PER2, PRADC1, PRORP, ABCC4, GP1BB, NMT1, KICS2, GET4, LIAS, HPD, UTP15, MRPL20, DNTTIP2, TRAF7, IREB2,
MMAB, UBAP2, PEX3, SNORA9, IPO7, MRPL43, DHRS13, DHX29, TBCK, RPS15A, ENTR1, UBXN8, OR52A5, METTL1, SNORD24, RIOK1, RTN4, C14orf39, NAPEPLD, MFSD11, MARCHF6, SRM, C1orf122, DDX54, TYMSOS,
NOL8, SETD6, BIRC5, SLC3A2, TMX2, YDJC, GTF2H3, NOL11, CDC123, ELOVL6, FUS, FKBP5, RPL41, ZNF146, CSDE1, FTSJ1, SLTM, ELOC, CDC42EP1, CARNMT1, B3GALT6, FBXO5, PFAS, IMMP2L, EIF2B5,
B4GALT2, SNORD1C, ADAMTS3, GTF2H1, VIPAS39, AGPAT5, SON, SUGT1, IGF2BP3, ACAD9, MIR1915, DNAAF10, BTF3, EARS2, NAA25, XPO5, DPH1, IGHMBP2, DUS2, SLC25A40, NDUFB2, DNAJB9, DGAT2, HDAC2, EIF4H,
DDX55, EIF4G1, PUS1, CFAP410, MNT, LAMP1, ANTKMT, NPM1, HES4, SUPT3H, CAD, RPL14, ZNF142, GEMIN7, RHBDD3, CHD9, MIR1207, LOC100130691, NUP153, HSP90AB1, ELAVL3, RAD50, PINX1, CYRIB, RPUSD2,
HCG11, PRPF38B, RBM26, METAP1, UBE2K, DDX21, PRKDC, MLH1, ANGEL1, SRSF10, MATR3, IRF2BP2, UTP11, USP14, KIAA1143, APOM, SLC25A6, WDR36, GEMIN8, NFKB1, ARID1A, POP1, ZFAS1, TPD52L2, MRPL45,
NME1-NME2, ERP29, LOC148413, HMGN4, SGMS1, SDAD1, RPL4, ZFP91-CNTF, RIF1, CAMTA2, SNORD74, HNRNPL, PBRM1, BCOR, GDI2, ZNF574, SLC2A4, NUDCD1, POLR3K, GFM1, CTU1, PTRH2, SSU72, EEF1A1, REXO4,
CRKL, PCBP1-AS1, RUVBL1, MLST8, ACY1, CBX5, TYMS, CCDC47, HPS5, ABCE1, ABCB8, VILL, NUDT15, HMBS, WDR77, NUP214, H2AC15, SNORD110, PRKAR1B, TSACC, SFT2D3, COMTD1, ZFP36L2, TFR2, THRAP3,
MRPS11, POGK, VMA22, SNORD38A, PISD, SLC25A38, PRDX4, SERP1, CACYBP, CEP95, YRDC, APEX1, RPL34, GLS, CTC1, BTF3L4, NOB1, NUDT3, ZNF787, POGLUT1, PLK1, LOC150776, LONP1, METTL13, TSN,
INTS1, RAD1, SRSF7, PRPF6, RRP1, LAMTOR5, AURKA, SNRPD2, RCSD1, PLK3, BCAT1, RNF149, AMPD2, LRRC41, ORMDL1, BAGE2, ING3, TRIM44, ZNF121, SLC12A9, MIAT, FDXACB1, GANC, SLC13A3, EIF2S1,
PUM3, ATG12, L3HYPDH, EEF1B2, RPL24, SMIM20, RDH10, STAT6, CAND1, POLE3, BLOC1S3, MTREX, SNORA6, MCRS1, LOC388553, AASDH, UFSP1, COX20, CRACR2A, NUFIP1, MED19, WDR75, HNRNPR, ITFG2, KDM1A,
CDK4, RPLP2, EEF2K, NOP16, ZNF747, SRD5A1, EMG1, HIGD2A, TNFRSF8, TRMT1, UTP20, C10orf95, EIF3B, HSPB9, RPS7, GRK4, LOC100289361, SNHG7, MRPL4, POLR1E, TAGLN2, DCTPP1, FAM174C, SNAI1, NFX1,
ZFP91, EIF5A, ZNF589, FOSL1, ATM, SCARNA13, SNORA64, MRPL18, RPS8, RBM39, SNORD68, AATF, DDX19A, SNORA24, LZTR1, SMIM12, CLP1, HNRNPDL, SGTA, PELP1, MTR, HCFC1, XYLB, PPA1, RIOX2,
BRWD1-AS1, MIF, SLC49A4, SINHCAF, SLC20A1, MIR1915HG, MLXIP, HEATR1, TELO2, B3GAT3, PPP4R3A, CHRAC1, MDN1, GAS5, NDC1, NOC4L, TRMT2A, RPS21, ZNF485, NDUFA7, SNORD36B, CRYBB2P1, SRD5A3, USE1, TMEM97,
MIR320A, ZNF460, HNRNPU, DUS3L, POLR3A, TP53, RNF145, METTL5, ZNF408, CCDC6, CCDC124, PBLD, DTYMK, QPCTL, SAFB2, CEP85, MAP4, RPL29, PRMT3, JOSD2, CARD9, MRPL48, NOL10, DKC1, RBM28,
MAP1LC3B2, SNHG32, SAE1, SNORD101, PPARGC1B, WDR3, GPBP1L1, ECE2, AKR1A1, BRWD1, SUGP2, SNAPC5, TM9SF4, CCNB1, UCP2, DGLUCY, ZNF181, CNDP2, PSMB3, ANKRD45, TRAPPC6A, DDX1, RPL3, C15orf61, SNORD50A,
DIP2A, TRMT6, SCAND1, FARS2, SNORA61, ADSL, POU2F1, RBM43, KLHL21, RTL10, NAMPT, PPP1R13L, POLR1B, TXLNA, KHDRBS1, NGLY1, TRMT13, M6PR, H2AC12, MDC1, NUP35, ILF3, MPHOSPH10, MBTPS1, NUDCD3,
CENPP, NDUFAF7, LRSAM1, R3HDM1, RNF166, BANF1, LOC100505549, TMX2-CTNND1, NIP7, RPL38, SGSM2, PPAT, MAN1B1, SNORD76, DDX42, MCCC2, PC, SNORA14B, SPIN3, FAAP100, UBIAD1, CHTF8, SLC1A5, CCT7, ARRDC2,
RPL36A-HNRNPH2, FMC1, LINC01465, ARHGDIA, DPH3, TMEM187, SLBP, SIRAL1, TMEM222, BMS1, RPL11, TUT1, GTF3C2, FBL, PXT1, UBQLN4, PEX12, PAPOLA, DDX3X, MBD3, SNHG20, SNHG5, URB2, NOC3L, LIMD1,
CCNE2, H4C8, CCNL1, TTC33, UTP18, AHSA1, BAZ1B, ABCA17P, NUP42, RPS19, SNORD49A, SSR1, KCTD20, IARS1, RPL15, RPL12, MEPCE, PSPH, EEA1, SLC19A2, PDIA4, TIMM9, DNAJC11, SLC38A5, ZNF580,
MTRFR, PIM3, SNORD30, PDSS1, JKAMP, RIOK2, BHLHE40, MRPS21, RPLP0, CRCP, SLC39A8, DIMT1, TAF1D, FLAD1, TATDN1, RPS25, SNORA7A, RPS9, ANKRD28, CEP85L, CPSF4, ISG20, URB1-DT, ACTR3B, ERLIN1,
PHF19, TMED1, PPIF, NR1D2, PNO1, FOXRED2, SCFD2, MED11, ATL3, CDC73, HM13, SNORD12B, TOR4A, RPS13, EFTUD2, DCPH1, COX18, MRPL40, RABGGTB, DDX5, EPC1, SNORD35B, SNORD42B, FLJ42351, ACTR3C,
CENPU, GFM2, CSNK1E, MCM8, CDCA4, NFYC, MRPL27, GOLIM4, RNPS1, SNORA84, EMC1, NUP62, ANAPC13, STT3A, ASNS, FLJ13224, CLHC1, SNRNP25, OGT, WDR43, HIRA, MED22, TACC3, ELK4, PSME3,
TIMM17A, METTL26, BUB1B, TRIAP1, MAPKAPK5-AS1, TRMT61B, REPIN1, TXNRD2, RPL27A, DHDDS, ZBTB35, CREB3L4, FASTKD4, ZBTB37, MCTS2, NFIC, FAM3C, ENO1, SNORA16A, MRPL45P2, WDR4, SCD, CATSPERD, UBE2V2, U2SURP,
CFAP68, RRP12, SNORA78, EIF1AD, DHX37, OXSM, TSNAX-DISC1, RITA1, RPIA, TARS1, GIN1, WDR74, CUX1, ITPA, NOAZFP, URGCP, COPS6, IFT38, SLC25A51, HECTD3, CSTF3, PPIH, RXYLT1, RANBP1, SLC38A1,
ARL6IP6, VMP1, POLR3G, SNORD44, FASTKD1, ATPSCKMT, HNRNPA2B1, ADNP, KDM3A, STT3B, TMEM185B, GNL3L, ANP32B, PTCD3, TSR1, MIR3656, KAT5, GPALPP1, KMT2E, ZNF593, CNBP, DCAF13, QTRT1, SPHK1, PURB,
YIPF3, PNPT1, GID8, HNRNPAB, ZNF3, ZRANB3, SNORD12, RPS27, TRPC4AP, C1QBP, SPEN, DLAT, MRM3, METTL8, TRUB2, DNAAF19, HTRA2, HAGHL, NTMT1, CUTA, MRPL46, MIR4716, XRN2, EIF3M, GCN1,
ALG13, PCK2, SMG7-AS1, ANAPC5, SREK1, TBL1XR1, YBX1, LOC440600, CS, EXOSC7, RACGAP1, DBP, LRRC8B, UTP14A, RAB34, DDX31, PRPF40A, THAP7-AS1, BAGE3, NAF1, RPL27, HLTF, FPGS, MAK16, GABPB1-IT1,
PCBP1, RBM26-AS1, METTL3, MIR4449, UTP25, SNORD25, LTV1, TEF, LOC100507346, SAMD10, SLC19A1, PTP4A2, KPNB1, PSMG4, ATP5MC2, COG8, CLNS1A, ATP5PB, RPS23, RPS3A, MTPAP, ZNF23, ZNF565, LANCL2, METTL25B,
C6orf52, FOXP4, TRAPPC4, SRRM2, SPTY2D1, BCL7C, JAG2, SLC6A6, RSL24D1, AIRIM, EIF3A, SNRPD1, USP2, SERBP1, B3GALNT2, ADAT2, MIR1292, SEC31A, KIF9, PABPC1, MRPS34, DNPH1, ACBD6, PARL, MRPS17,
UBE2D3, DPY19L3, LOC100131564, TBCB, PITHD1, CLTC, SNRPC, MIX23, ZNF718, GARS1, PVT1, MIR3651, ZC3H10, PHPT1, BIRC6, RPL10A, WRAP53, AKT1S1, ZZZ3, ZBTB5, SLC16A6, NHP2, PSMD9, RNF151, MIR20A,
RBM38, SNORD45C, YBX3, SPRYD4, CENPL, FOSL2, PARK7, ZFAT, SCAP, ASPSCR1, ATP5MK, EEF1E1, JMJD6, SMYD5, YTHDF2, KLHDC4, FOXK1, SNORD55, TBCE, EIF2A, ZNF706, EXOSC4, MRM1, MIR17, SF3A2,
UBA52, U2AF2, TMEM168, PHB1, GOLGA8A, DCUN1D4, OLA1, PMS2, LOC648691, RPS3, RPS27A, COLGALT1, SNORA21, ANKRA2, MAD2L1, CCT3, TENT4A, SNORD60, SNORA17A, TRIT1, RMI1, EXOSC3, NOP10, ANAPC1, ESCO1,
STX2, KLHL18, SCAF11, CCDC88C, DNAJC9-AS1, POLH, RPL22L1, TEAD3, RPL13, RANBP2, MXD3, CCDC86, DNLZ, PTBP1, MTERF3, ZWILCH, ITPR1, RNASEH1, MZT2A, INO80C, TRAP1, DNAJC2, CITED2, THUMPD3, TMEM186,
TRPM7, NIFK, RPL7A, LOC100507557, AIMP2, WARS2, TRAF3IP2-AS1, CD55, PTGES3, MRTO4, RMRP, NSUN4, CBX3P2, APRT, MIR4426, DPH5, SYNCRIP, SUPV3L1, ARMC5, METAP1D, LUC7L3, LOC728743, MIR4754, MSL2, PTDSS1,
MIR4750, SERPINF1, BYSL, RPS5, LINC00200, LRRC61, NMRAL1, INO80, ATP5MC1, GOLGA5, SNX5, NME2, NUP155, INTS7, USO1, EIF4A1, MMACHC, ALKBH2, NECAP2, DFFA, CNPY3, TAF9, SNRPE, MCEE, KCTD5,
ZNF598, GNL3, EPM2A, COA7, PSMD14, TCERG1, SLC39A3, EXOSC5, DYNC2I2, SNORD27, MRPS15, TOMM20, CFAP418, ELP2, EPCIP-AS1, MED20, SNHG12, FARSB, USP3, IMP4, HSPA8, ZP3, SCAMP3, MIR17HG, DHX9,
STX4, ZNF595, RPS16, TKFC, UNG, CSE1L, RPUSD4, GLRX2, EIF4B, LRPPRC, RBM15, ZNF143, SNORD50B, DHX15, TXNL4A, NUP210, EEF1AKMT3, PARP1, RSL1D1, COA6, CNST, ARHGAP1, IGF2BP1, ENKUR, MIR636,
HSPB1, COMT, IL4I1, RMND1, VEGFA, NAT10, MIR3143, SRSF2, UQCC2, UCHL3, TUBA1C, HES1, UROD, HERC1, SELENOH, SFXN4, DANCR, UTP23, NDUFS1, URB1, GEMIN5, PMPCA, DNAJC30, EIF3D, LIN28B,
SNHG9, ENY2, TFAM, BAZ1A, POLD2, NOL6, ETF1, DCAKD, C2CD2, MPDU1, KCNH4, SKIDA1, TNFAIP3, CD164, EEF2, SMARCAD1, LAMTOR2, COQ4, RIDA, PWP1, HSPE1, TSEN2, CCDC18, TXN, POLE4,
RPL6, ZNF771, TBL1X, LYAR, NACC1, CCDC163, TNPO2, DTL, PMS1, RPL21, TOE1, RRS1, VPS26C, SMIM19, PPP2R3B, SNORD26, ZNF785, MIR4784, FUBP1, VDAC2, GPN3, CEP63, HOXB9, DHX34, RFESD,
GABPB1, KEAP1, SNORD43, PTGES2, LPXN, G6PC3, SKIC3, ZCCHC7, PUS7, MAT2A, FBXO4, LRP8, TRIP13, ZNF33B, CDCA8, ARPC5L, SNORD77, CD320, ATF5, USPL1, MIR18A, CLN6, MIR3175, CFAP57, NUCLEOLIN,
GATC, AEN, MTIF2, ATAD3B, G3BP1, SPEN-AS1, RTF1, RPL5, ENOPH1, RFX3, NUP54, UBAC1, TMEM183BP, LUC7L2, CPEB1, NUDT5, LAP3, NSUN5, TUFM, FUCA2, HSF1, CTSC, ZNFX1, UTP3, HNRNPA1P10,
RPL37, POLR1C, RPL7, DNAAF2, IPO13, COA4, SLC33A2, TMA16, PARP3, SNORD48, NCBP2, ING5, RRP15, PAXBP1, NOL7, TAF4B, BCS1L, TOMM6, SRSF1, RNH1, FBXL13, PRSS21, SNORA50C, SMCHD1, KRIT1,
ABT1, EXOSC2, DYM, UCHL5, MIR3913-2, SRSF6, TSTD2, CENPF, USP36, MIR3918, PRMT1, GNL2, ATAD3A, ODC1, XIST, HMMR, SDF2L1, APBB3, SEC14L1, CCT2, STMN1, SNORD49B, C1orf216, BAGE, GDAP2,
NT5DC3, IMP3, WTAP, SNORA71D, POC1A, MIRLET7I, NSA2, GTPBP10, DMAC1, SLC16A1, DCAF11, SLC20A2, DHX33, HNRNPK, TOP1MT, TBC1D17, DCAF17, TM4SF19, RAB10, SNRPF, SNORD12C, EME2, NPAT, NDUFAF4, SF3B3,
EIF4EBP1, RBM4, CARF, LARS1, DDX28, PEX10, RPL26, CSTF1, ATF4, ENO1-AS1, THAP7, ANKRD37, PA2G4, SNORD29, EIF2B1, YWHAG, ISG20L2, MBLAC2, GAR1, ZNRF3, PPAN-P2RY11, DNAJA1, FAM78A, SECISBP2, BAGE4,
ZCWPW1, PPP1R3E, SNORD15A, ALG3, LIPT1, TOR1A, PAICS, TIMM10, RPL36A, RAN, POLR2I, RPL23A, EEF1E1-BLOC1S5, RAB35, DPH2, SNORD28, LOC93622, SNHG1, FOXN2, HBBP1, RBM18, DBF4, TIMM13, THNSL1, RPS6,
ARSK, IFRD2, AUP1, PPIL1, THADA, SNORA44, THOP1, MAPK1, SLC33A1, NFE2L1, MIR3913-1, RPS10-NUDT3, CFAP97, PPID, TOMM34, C6orf89, MRPL21, NOP56, SPHK2, HNRNPF, TMEM43, THAP5, KAT2A, EPOP, CZIB,
RPS14, CLK2, ZNF202, LOC100506083, PAK1IP1, PGRMC2, MDH2, RNF138, UBR5, EME1, DDX56, NSUN6, FAM216A, S100PBP, PSMA5, PIBF1, AFG3L2, CTU2, SEPTIN11, AKAP11, BCKDHA, PEMT, MRPL24, HNRNPA3, MIR1306,
MSTO1, ZNF239, FASN, YWHAE, TMEM69, RPL21P28, SKA3, B4GALT3, EYA3, EBAG9, UQCRH, H2BC15, DLEU1, RRM2, LOC644656, MAPDA, XPO4, AP3S1, GUF1, PNISR, TASOR2, XPO1, NLE1, GBE1, C19orf48P,
UBE2D4, UBFD1, TRMO, AK2, ZNF628, SCN5A, SNORA80B, DDX51, RPS26, CLPB, ULK3, SAFB, MRPL3, SNORD45A, NACA, MRPS25, SNORD104, CCDC85B, TMEM129, EIF3E, RPL35, SNORD18A, EWSR1, RPL32, HMOX2,
UBE2G2, PPRC1, ZFPM1, SNORD46, TAF5L, SOX12, PTCD1, EIF2S3, SNHG29, PI4KA, RPSA, ATR, GRHPR, H2BC12, KIF15, SURF6, NOM1, STUB1, IMPDH2, SSBP1, MRPL1, SLC29A2, GLOD4, PPAN, TMED5,
MIEF1, MRPS33, SNHG10, SNORA3A, TTC27, SLC39A6, LCMT2, STYXL1, TMEM248, UFC1, RNU6ATAC, DNAJC9, NDUFB9, ACTMAP, MRPL42, ATP6V1D, CDKN2D, SLC25A10, SNHG15, METTL23, RPAIN, LAS1L, CCND2, SNRPG, MIR762,
AGPS, EBNA1BP2, HNRNPD, CEBPZ, ATF1, ZC3H15, LIG3, IPO4, YARS1, SASS6, NOP14, SCARNA2, GTF3A, TMEM267, AIMP1, MTHFD1, PHF5A, SNORA13, CISD1, TRDMT1, SLC2A1, EPRS1, PDIA5, USP32, RPL23,
CISD2, SDF4, NME1, TPT1, LTAP1, RPL39, TIMM22, RPS2, WDR12, LETM1, PIGW, REV3L, MIR19A, RPS29, RBM3, TMEM126A, ACTL8, MIR1204, RNASEH2B, SNHG4, XPOT, TOMM70, RRP1B, TRNT1, ACOT7,
YJU2, SCARNA16, LNP1, FUT2BP, THAP9, NOLC1, NME3, SLC39A10, SMARCC1, KDM4C, XPO6, RRP9, NR1D1, MBTD1, SNRPA, DIAPH1, KCNK5, TMCO1, RPL22, SNHG8, KLF16, SNAP29, EIF4E, WDR89, TFB2M,
RPL9, MIR3618, POLR1G, MRPS16, MGA, ANAPC10, MTF1, TWNK, PNRC2, KIAA0586, PUF60, PPP4R3B, ANKIB1, IPMK, TIMM8A, MRPL57, PTMA, RPS24, PDCD2, MAPKAPK5, ZBTB49, CAGE1, SLC35A4, ZNF2, NEFH,
ARMC6, NADK, LOC100630918, MUTYH, RPF2, DR1, SNORA26, GART, BOP1, BRD9, SNORD4B, EIF4EBP3, DARS2, LDHA
